GO term: electron-transferring-flavoprotein dehydrogenase activity
Species: Caenorhabditis elegans
Database: Gene Ontology annotations
Description: Catalysis of the reaction: a ubiquinone + reduced [electron-transfer flavoprotein] = a ubiquinol + H+ + oxidized [electron-transfer flavoprotein].
Identifier: GO:0004174
Parent terms: is a electron transfer activity; is a oxidoreductase activity, acting on the CH-NH group of donors, quinone or similar compound as acceptor
Aspect: molecular function
Evidence codes: IBA biological aspect of ancestor; IEA electronic annotation

Genes annotated directly (1):
- let-721 (Electron transfer flavoprotein-ubiquinone oxidoreductase, mitochondrial): enables, IEA; IBA
